# immunodeficiency 113

Organism: Xenopus laevis
Source: Alliance of Genome Resources disease annotations
Evidence codes: IEA electronic annotation

A primary immunodeficiency disease that is characterized by recurrent infections and usually show features of autoimmunity and autoinflammation, such as hemolytic anemia, thrombocytopenia, hepatosplenomegaly, leukocytosis, neutrophilia, and elevated acute phase reactants, and that has material basis in homozygous mutation in the ARPC5 gene on chromosome 1q25.

Associated genes (2):
- arpc5.L (actin related protein 2/3 complex subunit 5 L homeolog): implicated via orthology, IEA based on ARPC5 (Hsa)
- arpc5.S (actin related protein 2/3 complex subunit 5 S homeolog): implicated via orthology, IEA based on ARPC5 (Hsa)

Identifier: DOID:0051056
Synonyms: IMMUNODEFICIENCY 113 WITH AUTOIMMUNITY AND AUTOINFLAMMATION
Parent terms: is a autosomal recessive disease; is a primary immunodeficiency disease
